# histidinemia pathway

Organism: Rattus norvegicus
Source: Rat Genome Database Pathway Ontology annotations
Evidence codes: ISO sequence orthology

An autosomal recessive condition resulting from alterations in the histidine metabolic pathway and characterized by increased levels of histidine in blood, cerebrospinal fluid and urine.

Genes annotated directly: ISO from SMPDB (17):
Aldh2, Aldh3a1, Amdhd1, Aoc1, Carnmt1, Carns1, Cndp1, Cndp2, Ftcd, Hal, Hars1, Hars2, Hdc, Hnmt, Maoa, Prmt3, Uroc1

Identifier: PW:0001978
Synonyms: histidinemia disease pathway; histidinuria pathway
Parent terms: is a inborn error of amino acid metabolism pathway
